Organism: Homo sapiens
Source: miEAA, miRTarBase mature

microRNAs (11):
hsa-miR-129-5p, hsa-miR-215-3p, hsa-miR-3672, hsa-miR-4524a-3p, hsa-miR-6773-3p, hsa-miR-6780a-3p, hsa-miR-6864-3p, hsa-miR-6879-3p, hsa-miR-6881-3p, hsa-miR-7111-3p, hsa-miR-8055

microRNA set: KCNRG
